Set: FIN1
Organism: Saccharomyces cerevisiae
Source: YeastEnrichr library PPI Hubs BioGRID 2018
Set type: interaction partners of the named gene

Genes (102):
- AKL1 (serine/threonine protein kinase AKL1)
- ASK1 (Ask1p)
- BEM2 (GTPase-activating protein BEM2)
- BMH1 (14-3-3 family protein BMH1)
- BMH2 (14-3-3 family protein BMH2)
- CBK1 (serine/threonine protein kinase CBK1)
- CCR4 (CCR4-NOT core exoribonuclease subunit CCR4)
- CDC19 (pyruvate kinase CDC19)
- CDC28 (cyclin-dependent serine/threonine-protein kinase CDC28)
- CLB2 (B-type cyclin CLB2)
- CLB5 (B-type cyclin CLB5)
- CMI7 (Cmi7p)
- CTF19 (Ctf19p)
- DAM1 (Dam1p)
- DED1 (DEAD-box ATP-dependent RNA helicase DED1)
- DEF1 (DNA damage-responsive RNA polymerase-degradation factor DEF1)
- DHH1 (DExD/H-box ATP-dependent RNA helicase DHH1)
- DOA1 (Doa1p)
- DSN1 (MIND complex subunit DSN1)
- FET4 (Fet4p)
- FIN1 (Fin1p)
- GCD10 (tRNA 1-methyladenosine methyltransferase subunit GCD10)
- GCD11 (translation initiation factor eIF2 subunit gamma)
- GLC7 (type 1 serine/threonine-protein phosphatase catalytic subunit GLC7)
- IPL1 (aurora kinase)
- JNM1 (Jnm1p)
- LSB3 (Lsb3p)
- MCM21 (Mcm21p)
- MIC60 (Mic60p)
- MLF3 (Mlf3p)
- NAM7 (ATP-dependent RNA helicase NAM7)
- NDC80 (kinetochore-associated Ndc80 complex subunit NDC80)
- NEW1 (New1p)
- NOG2 (putative GTPase NOG2)
- NOP1 (rRNA methyltransferase NOP1)
- NSR1 (Nsr1p)
- NUF2 (kinetochore-associated Ndc80 complex subunit NUF2)
- PAB1 (polyadenylate-binding protein)
- PHO84 (phosphate transporter PHO84)
- PMA1 (H(+)-exporting P2-type ATPase PMA1)
- PRT1 (translation initiation factor eIF3 core subunit b)
- REX4 (putative 3'-5' exonuclease)
- RPA135 (DNA-directed RNA polymerase I core subunit RPA135)
- RPL10 (60S ribosomal protein uL16 RPL10)
- RPL11B (60S ribosomal protein uL5 RPL11B)
- RPL12B (60S ribosomal protein uL11 RPL12B)
- RPL13A (60S ribosomal protein eL13 RPL13A)
- RPL15A (60S ribosomal protein eL15 RPL15A)
- RPL16B (60S ribosomal protein uL13 RPL16B)
- RPL17B (60S ribosomal protein uL22 RPL17B)
- RPL19B (60S ribosomal protein eL19 RPL19B)
- RPL1B (60S ribosomal protein uL1 RPL1B)
- RPL20A (60S ribosomal protein eL20 RPL20A)
- RPL21A (60S ribosomal protein eL21 RPL21A)
- RPL23A (60S ribosomal protein uL14 RPL23A)
- RPL25 (60S ribosomal protein uL23 RPL25)
- RPL26B (60S ribosomal protein uL24 RPL26B)
- RPL31A (60S ribosomal protein eL31 RPL31A)
- RPL35B (60S ribosomal protein uL29 RPL35B)
- RPL36A (60S ribosomal protein eL36 RPL36A)
- RPL4A (60S ribosomal protein uL4 RPL4A)
- RPL6B (60S ribosomal protein eL6 RPL6B)
- RPL7A (60S ribosomal protein uL30 RPL7A)
- RPL8A (60S ribosomal protein eL8 RPL8A)
- RPP0 (60S ribosomal protein uL10 RPP0)
- RPS11B (40S ribosomal protein uS17 RPS11B)
- RPS13 (40S ribosomal protein uS15 RPS13)
- RPS14A (40S ribosomal protein uS11 RPS14A)
- RPS15 (40S ribosomal protein uS19 RPS15)
- RPS16B (40S ribosomal protein uS9 RPS16B)
- RPS17B (40S ribosomal protein eS17 RPS17B)
- RPS20 (40S ribosomal protein uS10 RPS20)
- RPS24A (40S ribosomal protein eS24 RPS24A)
- RPS26B (40S ribosomal protein eS26 RPS26B)
- RPS3 (40S ribosomal protein uS3 RPS3)
- RPS4B (40S ribosomal protein eS4 RPS4B)
- RPS6B (40S ribosomal protein eS6 RPS6B)
- RPS7B (40S ribosomal protein eS7 RPS7B)
- RPS9B (40S ribosomal protein uS4 RPS9B)
- SBP1 (Sbp1p)
- SEA4 (Sea4p)
- SLA2 (Sla2p)
- SPC105 (kinetochore-microtubule binding complex subunit SPC105)
- SPC19 (Spc19p)
- SPT5 (transcription elongation factor SPT5)
- SRO9 (Sro9p)
- SSA2 (Hsp70 family chaperone SSA2)
- SSB1 (Hsp70 family ATPase SSB1)
- SSB2 (Hsp70 family ATPase SSB2)
- STM1 (Stm1p)
- SUB1 (chromatin-binding transcription coactivator SUB1)
- TDH3 (glyceraldehyde-3-phosphate dehydrogenase (phosphorylating) TDH3)
- TEF2 (translation elongation factor EF-1 alpha)
- TIF3 (Tif3p)
- TIF4631 (translation initiation factor eIF4G)
- TOD6 (Tod6p)
- UBP2 (ubiquitin-specific protease UBP2)
- UBR2 (putative ubiquitin-protein ligase UBR2)
- YDR210C-D (gag-pol fusion protein)
- YDR365W-B (gag-pol fusion protein)
- YER138C (gag-pol fusion protein)
- YHR020W (proline--tRNA ligase)
